GO term: dermatan 4-sulfotransferase activity
Species: Gallus gallus
Database: Gene Ontology annotations
Description: Catalysis of the reaction: n 3'-phosphoadenylyl sulfate + dermatan = n adenosine 3',5'-bisphosphate + dermatan 4'-sulfate + n H+.
Identifier: GO:0001537
Parent terms: is a dermatan sulfotransferase activity
Aspect: molecular function
Evidence codes: IEA electronic annotation

Genes annotated directly: enables, IEA (4):
CHST13, CHST14, CHST8, CHST9
